microRNA set: maintenance of presynaptic active zone structure (GO:0048790)
Species: Mus musculus
Database: miEAA, GO Annotations indirect mature

microRNAs (35):
mmu-miR-101a-3p, mmu-miR-101b-3p, mmu-miR-141-3p, mmu-miR-144-3p, mmu-miR-1b-5p, mmu-miR-200a-3p, mmu-miR-218-5p, mmu-miR-24-3p, mmu-miR-297a-5p, mmu-miR-297b-3p, mmu-miR-329-3p, mmu-miR-342-3p, mmu-miR-344d-3p, mmu-miR-344e-3p, mmu-miR-362-3p, mmu-miR-362-5p, mmu-miR-377-3p, mmu-miR-410-3p, mmu-miR-466a-3p, mmu-miR-466b-3p, mmu-miR-466c-3p, mmu-miR-466d-3p, mmu-miR-466e-3p, mmu-miR-466f-3p, mmu-miR-466h-3p,
mmu-miR-466i-3p, mmu-miR-466m-3p, mmu-miR-466o-3p, mmu-miR-466p-3p, mmu-miR-467g, mmu-miR-5119, mmu-miR-541-5p, mmu-miR-758-3p, mmu-miR-7b-5p, mmu-miR-9-5p
